posterior lateral ganglion(WBbt:0005465)
Caenorhabditis elegans, WormEnrichr library Anatomic Associations WormBase 2018

Set type: genes associated with an anatomical structure

Genes (171):
mec-10, scc-1, inx-7, nas-3, chdp-1, dop-3, larp-5, mec-17, tyra-2, C03A3.3, unc-36, cam-1, unc-40, dop-2, mapk-15, tba-1, deg-3, lgc-53, unc-8, che-3, fmi-1, flp-12, gpa-16, hsp-4, ceh-14,
osm-6, ast-1, nlg-1, inx-3, rab-10, tyra-3, ida-1, oig-8, dop-1, gar-1, mpz-1, coq-8, cat-2, set-2, arl-13, bicd-1, cgh-1, mec-9, frpr-4, goa-1, kpc-1, sax-7, dat-1, max-2, unc-9,
ani-1, tba-8, lin-4, tkr-1, lgc-12, cho-1, rsp-6, gab-1, ceh-20, mbl-1, unc-69, tba-9, unc-2, frm-4, bbs-1, ztf-6, egl-46, bbs-8, mig-10, mec-19, ddx-17, pdfr-1, mtr-4, srab-12, lin-14,
mec-1, egl-6, flp-8, lgc-37, flp-22, unc-32, exoc-8, asic-1, cpb-3, egl-3, dyf-11, unc-73, tiam-1, sup-26, unc-62, mec-4, hlh-13, pkc-1, mec-6, degt-1, flp-4, rhgf-2, egl-21, mtm-9, bbs-2,
mec-2, eat-4, exl-1, dsc-1, ptr-10, acr-23, flp-20, egl-43, dyf-6, cct-4, sax-3, cct-2, nhr-111, npr-2, atg-18, atat-2, rsp-3, zyg-8, rbm-39, unc-115, top-1, dcr-1, pat-4, egl-36, pat-6,
mig-5, mtd-1, hlh-25, osm-12, dyc-1, npr-1, baz-2, osm-9, dma-1, unc-7, nck-1, casy-1, unc-17, madd-2, nlp-69, che-2, erm-1, kal-1, ceh-43, frm-8, nssp-76, unc-47, F08G12.1, bas-1, cat-1,
unc-129, trpa-1, mir-124, nlp-11, lad-2, hpo-30, lgc-55, twk-46, mec-7, tub-1, tsp-17, ser-2, inx-12, tbb-4, elp-1, F49H12.4, unc-53, sulp-2, acr-2, mec-3, paqr-1
